Organism: Homo sapiens
Source: miEAA, NPInter mature

microRNAs (5):
hsa-miR-125b-5p, hsa-miR-503-3p, hsa-miR-1306-3p, hsa-miR-151a-3p, hsa-miR-151b

microRNA set: MRTO4
